# CEND1

Organism: Homo sapiens
Source: miEAA, miRTarBase mature

microRNAs (3):
hsa-miR-335-5p, hsa-miR-26b-5p, hsa-miR-512-5p
